# proteasome core activity variant

Organism: Caenorhabditis elegans
Source: WormBase phenotype annotations

Animals exhibit variations from controls in their protein degradation machinery, which functions through the hydrolysis of internal, alpha-peptide bonds in a polypeptide chain.

Genes whose perturbation gives this phenotype (13):
- eef-1A.1 (Elongation factor 1-alpha): (RNAi) WBPaper00039783
- sir-2.1 (NAD-dependent protein deacetylase sir-2.1): (RNAi) WBPaper00044685
- clec-178 (C-type lectin domain-containing protein): (RNAi) WBPaper00039783
- rpt-4 (putative 26S proteasome regulatory subunit 10B): (RNAi) WBPaper00039783
- rpn-10 (26S proteasome non-ATPase regulatory subunit 4): (allele) WBPaper00049177
- eef-2 (Elongation factor 2): (RNAi) WBPaper00039783
- eef-1G (putative elongation factor 1-gamma): (RNAi) WBPaper00039783
- skn-1 (BZIP domain-containing protein;Protein skinhead-1): (RNAi) WBPaper00039783
- pbs-5 (Proteasome subunit pbs-5): (RNAi) WBPaper00039783
- F17C11.15 (ncRNA): (RNAi) WBPaper00039783
- eef-1A.2 (Elongation factor 1-alpha): (RNAi) WBPaper00039783
- F17C11.14 (ncRNA): (RNAi) WBPaper00039783
- rpn-2 (26S proteasome non-ATPase regulatory subunit 1): (RNAi) WBPaper00039783

Identifier: WBPhenotype:0002009
Parent terms: is a protein metabolism variant
